Organism: Homo sapiens
Source: Enrichr library Rare Diseases AutoRIF Gene Lists
Set type: genes associated with a disease
Resource: https://amp.pharm.mssm.edu/geneshot/

Genes (173):
ADA, ADA2, ADAR, ADARB1, ADARB2, AIDA, AIM2, AKT1, AQP4, ARHGAP26, ARX, ATF4, ATM, ATP1A3, ATR, BAD, BSN, C1QB, C2CD3, C3, CA1, CA2, CA3, CA4, CCL2,
CCL5, CCNA2, CD14, CD19, CD4, CD86, CDK1, CDK2, CDKL5, CDKN1A, CFD, CGAS, CHEK1, CHIA, COL4A1, CUL4A, CXCL10, CXCL8, CYP1B1, DCAF1, DDC, DEDD, DNASE1, DNASE1L3, DPT,
DROSHA, DTL, EBF3, EEF1A1, EPG5, EXO1, FAS, FLNA, FOLR1, FOS, FOXP3, GALE, GCG, GCHFR, GFAP, GPI, GPM6A, GPM6B, HBD, HCN1, HP, IDH1, IFI16, IFI27, IFI44L,
IFIH1, IFNAR1, IFNB1, IGLON5, IL3, IRF3, ISG15, ISG20, JAM3, KCNAB3, KCNJ6, KCNQ2, KIF2A, KNL1, LARS1, LGI1, LOX, LUM, MAF, MAL, MARCO, MAVS, MECP2, MGMT, MIA,
MID1, MRE11, MSL3, MTOR, MVP, MX1, NAV1, NIN, NOTO, NUP62, OCLN, OFD1, OTC, PCDH12, PCDH19, PCNA, PDC, PIP, POLI, POMC, PORCN, PTER, PTS, RAD51, RAN,
RB1, RBX1, RECQL, REL, REN, RET, RIGI, RMND1, RNASEH1, RNASEH2A, RNASEH2B, RNASEH2C, RNASEL, RNASET2, RSAD2, SAMHD1, SCN1A, SCN2A, SCN8A, SCN9A, SHOX2, SMS, SRI, SRY, STAM,
STAT1, STIL, STING1, STXBP1, TAT, TBK1, TEAD1, TK2, TLR7, TLR8, TLR9, TNF, TREX1, TREX2, TRIO, UBA5, UBQLN1, UFM1, USP18, VEGFA, WRN, WWOX, ZEB2

Gene list: Aicardi syndrome
